Organism: Homo sapiens
Source: Enrichr library ARCHS4 TFs Coexp
Set type: genes whose expression correlates most with the named gene across public RNA-seq samples
Resource: http://amp.pharm.mssm.edu/archs4

Genes (299):
ADA2, ADCY7, ADPRH, AIF1, ANXA11, AOAH, AP5Z1, APBB1IP, ARHGAP27, ARHGAP30, ARHGAP31, ARHGAP4, ARHGAP45, ARHGDIB, ARID5A, ARPC1B, ARPC2, ARPC4, B2M, BCL3, BID, BLNK, BST2, BTK, BTLA,
C19orf38, C1orf162, C1QA, C1QC, CAPG, CARD9, CASP1, CCDC88B, CCL17, CCR1, CCR5, CD180, CD1A, CD1C, CD209, CD22, CD300C, CD37, CD4, CD40, CD48, CD53, CD68, CD74, CD79A,
CD80, CD83, CD86, CFP, CH507-9B2.1, CHMP4B, CIITA, CLEC10A, CLEC17A, CNPY3, COTL1, CPVL, CR2, CSF1R, CSK, CST3, CTD-2192J16.22, CTSB, CTSH, CTSS, CTSZ, CYBA, CYBB, CYBC1, CYTH1,
CYTH4, DBNL, DEF6, DENND1C, DOCK2, DOK3, DPP7, DUSP2, EBI3, EFHD2, EHD1, EMILIN2, EPSTI1, FCER1G, FCER2, FCGR2B, FCGR2C, FCGRT, FCRLA, FERMT3, FGD2, FGL2, FGR, FMNL1, FNBP1,
FOLR2, GMFG, GMIP, GNAI2, GPR132, GPSM3, GPX1, GRAP, GRB2, GRN, GSDMD, HCK, HCLS1, HLA-A, HLA-B, HLA-DMA, HLA-DMB, HLA-DOA, HLA-DOB, HLA-DPA1, HLA-DPB1, HLA-DQA1, HLA-DQA2, HLA-DRA, HLA-DRB1,
HLA-DRB4, HLA-DRB5, HLA-E, HLA-H, HLX, HVCN1, ICAM1, ICOSLG, IFI30, IFIH1, IGHD, IGSF6, IL10RA, IL16, IL3RA, IL4I1, INPP5D, IRF2, IRF5, IRF7, IRF8, IRF9, ISG20, ITGAM, ITGAX,
ITGB2, KCNN4, KCNQ1, LAP3, LAPTM5, LCP1, LCP2, LGALS2, LGALS9, LILRB1, LILRB2, LILRB4, LIMD2, LITAF, LPXN, LSP1, LST1, LY75, LY86, LYN, MAN2B1, MAP3K8, MAP4K1, MBD2, MCOLN2,
MGAT1, MPEG1, MS4A4A, MS4A6A, MS4A7, MSC, MYD88, MYO1G, MYO9B, NAAA, NAGK, NAPSB, NCF1, NCF1C, NCF2, NCKAP1L, NFKB1, NFKB2, NFKBID, NFKBIE, NINJ1, NOD2, NRROS, OAS1, OAS2,
OGFR, OSCAR, P2RY8, PARP10, PARP12, PARVG, PIK3AP1, PIK3CD, PIK3R5, PILRA, PIM3, PLCB2, PLD4, PLEK, PLEKHO1, PLEKHO2, POLD4, PPM1M, PPP1R18, PRKCD, PSMB10, PSMB8, PSMB9, PTK2B, PTPN6,
PTPRE, PYCARD, RAC2, RAP1A, RAPGEF1, RASAL3, RASSF5, RELB, RELT, RFTN1, RGS19, RHOG, RIN3, RNASE6, RNASET2, RP11-330H6.5, RPS6KA1, RUNX3, SAMHD1, SASH3, SCAMP2, SCIMP, SEMA4A, SH3BP1, SIGLEC9,
SIPA1, SLAMF7, SLC15A3, SLC43A2, SNX20, SPI1, SQOR, SRC, STAT5A, STAT6, STX11, STXBP2, SYK, SYNGR2, TAP1, TAP2, TCIRG1, TFEB, TFEC, THEMIS2, TICAM1, TLR7, TMC6, TMEM273, TNFAIP2,
TNFRSF14, TNFRSF1B, TNFSF13, TNFSF9, TNIP1, TPP1, TRADD, TRAF1, TRPV2, TSPAN33, TYK2, TYMP, TYROBP, UBA7, UBALD2, UNC93B1, VAMP8, VASP, VAV1, WAS, WDFY4, WIPF1, XXBAC-BPG246D15.9, ZC3H12A

Set: HLA-DRB3 human tf ARCHS4 coexpression
